# M2 macrophage, Pancreas, Pancreatic Cancer

Organism: Homo sapiens
Source: CellMarker 2.0
Tissue: Pancreas
Condition: Pancreatic Cancer

Marker genes (2):
- CD163 (CD163 molecule): review (PMID 33653818)
- MRC1 (mannose receptor C-type 1): reported as CD206; review (PMID 33653818)

Cell Ontology: CL:0000890
Papers: Refining the Molecular Framework for Pancreatic Cancer with Single-cell and Spatial Technologies. Clinical cancer research : an official journal of the American Association for 2021 (PMID 33653818)
